SNAP receptor activity
Candida dubliniensis CD36, Gene Ontology annotations

Acting as a marker to identify a membrane and interacting selectively with one or more SNAREs on another membrane to mediate membrane fusion.

Identifier: GO:0005484
Synonyms: SNARE
Parent terms: is a protein-macromolecule adaptor activity; part of fusogenic activity
Aspect: molecular function
Evidence codes: IEA electronic annotation

Genes annotated directly (1):
- SEC20 (Sec20p): enables, IEA
